Bradycardia
Homo sapiens, Human Phenotype Ontology gene annotations

A slower than normal heart rate (in adults, slower than 60 beats per minute).

Identifier: HP:0001662
Synonyms: Brachycardia; Slow heartbeats
Parent terms: is a Arrhythmia
Child terms with annotated genes: Sinus bradycardia (23)

Genes with this phenotype in their diseases (84):
- ABCA3 (ATP binding cassette subfamily A member 3): Pediatric acute respiratory distress syndrome (ORPHA:685082, occasional)
- ACTA1 (actin alpha 1, skeletal muscle): congenital myopathy 2B (OMIM:620265, 2/7)
- ACY1 (aminoacylase 1): aminoacylase 1 deficiency (OMIM:609924, 1/1)
- ASXL1 (ASXL transcriptional regulator 1): Bohring-Opitz syndrome (ORPHA:97297, frequent)
- BRAT1 (BRCA1 associated ATM activator 1): neonatal-onset encephalopathy with rigidity and seizures (OMIM:614498, 4/4)
- CACNA1C (calcium voltage-gated channel subunit alpha1 C): Timothy syndrome (OMIM:601005, 16/17)
- CACNA1D (calcium voltage-gated channel subunit alpha1 D): sinoatrial node dysfunction and deafness (OMIM:614896, 6/6)
- CACNA2D1 (calcium voltage-gated channel auxiliary subunit alpha2delta 1): Congenital short QT syndrome (ORPHA:51083, very frequent)
- CALM2 (calmodulin 2): long QT syndrome 15 (OMIM:616249, 4/6)
- CALM3 (calmodulin 3): long QT syndrome 16 (OMIM:618782, 1/1)
- CASQ2 (calsequestrin 2): catecholaminergic polymorphic ventricular tachycardia 2 (OMIM:611938)
- CAVIN1 (caveolae associated protein 1): congenital generalized lipodystrophy type 4 (OMIM:613327)
- COQ4 (coenzyme Q4): neonatal encephalomyopathy-cardiomyopathy-respiratory distress syndrome (OMIM:616276, 1/3)
- COQ9 (coenzyme Q9): encephalopathy-hypertrophic cardiomyopathy-renal tubular disease syndrome (OMIM:614654)
- CRELD1 (CRELD disulfide isomerase 1): Jeffries-Lakhani neurodevelopmental syndrome (OMIM:620771, 2/18)
- DES (desmin): myofibrillar myopathy 1 (OMIM:601419, 1/7)
- DHDDS (dehydrodolichyl diphosphate synthase subunit): (OMIM:621567, 1/1)
- DMRT2 (doublesex and mab-3 related transcription factor 2): spondylocostal dysostosis 7 (OMIM:621523, 1/1)
- DOLK (dolichol kinase): DK1-congenital disorder of glycosylation (OMIM:610768, 1/4)
- DST (dystonin): congenital myopathy 29 (OMIM:621510, 1/7); hereditary sensory and autonomic neuropathy type 6 (OMIM:614653, 2/3)
- DUOX2 (dual oxidase 2): Familial thyroid dyshormonogenesis (ORPHA:95716, occasional)
- DUOXA2 (dual oxidase maturation factor 2): Familial thyroid dyshormonogenesis (ORPHA:95716, occasional)
- ECHS1 (enoyl-CoA hydratase, short chain 1): mitochondrial short-chain Enoyl-Coa hydratase 1 deficiency (OMIM:616277, 1/2)
- EFEMP2 (EGF-like fibulin extracellular matrix protein 2): cutis laxa, autosomal recessive, type 1B (OMIM:614437, 1/1)
- FAAP100 (FA core complex associated protein 100): Fanconi anemia complementation group X (OMIM:621258, 1/1)
- GBE1 (1,4-alpha-glucan branching enzyme 1): glycogen storage disease due to glycogen branching enzyme deficiency (OMIM:232500, 1/2)
- GFM2 (GTP dependent ribosome recycling factor mitochondrial GFM2): Combined oxidative phosphorylation defect type 39 (ORPHA:565624, frequent)
- GLUL (glutamate-ammonia ligase): congenital brain dysgenesis due to glutamine synthetase deficiency (OMIM:610015, 1/1)
- GLYCTK (glycerate kinase): D-glyceric aciduria (OMIM:220120, 1/3)
- GNB5 (G protein subunit beta 5): Lodder-Merla syndrome, type 1, with impaired intellectual development and cardiac arrhythmia (OMIM:617173, 6/6); language delay and attention deficit-hyperactivity disorder/cognitive impairment with or without cardiac arrhythmia (OMIM:617182, 6/6); GNB5-related intellectual disability-cardiac arrhythmia syndrome (ORPHA:542306, frequent)
- GRIN1 (glutamate ionotropic receptor NMDA type subunit 1): developmental and epileptic encephalopathy 101 (OMIM:619814, 1/1)
- HCN4 (hyperpolarization activated cyclic nucleotide gated potassium channel 4): Idiopathic Generalized Epilepsy 18 (OMIM:619521, 2/2)
- HESX1 (HESX homeobox 1): Hypothyroidism due to deficient transcription factors involved in pituitary development or function (ORPHA:226307, frequent)
- HTRA2 (HtrA serine peptidase 2): 3-methylglutaconic aciduria type 8 (OMIM:617248, 1/5)
- IFNG (interferon gamma): tuberous sclerosis 2 (OMIM:613254, 1/2)
- IYD (iodotyrosine deiodinase): Familial thyroid dyshormonogenesis (ORPHA:95716, occasional)
- KCNH2 (potassium voltage-gated channel subfamily H member 2): Congenital short QT syndrome (ORPHA:51083, very frequent)
- KCNJ2 (potassium inwardly rectifying channel subfamily J member 2): Congenital short QT syndrome (ORPHA:51083, very frequent)
- KCNQ1 (potassium voltage-gated channel subfamily Q member 1): short QT syndrome type 2 (OMIM:609621); Congenital short QT syndrome (ORPHA:51083, very frequent)
- LAMA3 (laminin subunit alpha 3): Severe generalized junctional epidermolysis bullosa (ORPHA:79404, very rare)
- LAMB3 (laminin subunit beta 3): Severe generalized junctional epidermolysis bullosa (ORPHA:79404, very rare)
- LAMC2 (laminin subunit gamma 2): Severe generalized junctional epidermolysis bullosa (ORPHA:79404, very rare)
- LHX3 (LIM homeobox 3): Hypothyroidism due to deficient transcription factors involved in pituitary development or function (ORPHA:226307, frequent)
- LHX4 (LIM homeobox 4): Hypothyroidism due to deficient transcription factors involved in pituitary development or function (ORPHA:226307, frequent)
- LIPT1 (lipoyltransferase 1): lipoyl transferase 1 deficiency (OMIM:616299)
- MMACHC (metabolism of cobalamin associated C): methylmalonic aciduria and homocystinuria type cblC (OMIM:277400, 1/3)
- MPV17 (mitochondrial inner membrane protein MPV17): mitochondrial DNA depletion syndrome 6 (hepatocerebral type) (OMIM:256810, 1/1)
- MTO1 (mitochondrial tRNA translation optimization 1): mitochondrial hypertrophic cardiomyopathy with lactic acidosis due to MTO1 deficiency (OMIM:614702, 3/3)
- MYL4 (myosin light chain 4): atrial fibrillation, familial, 18 (OMIM:617280, 1/6)
- NDUFA2 (NADH:ubiquinone oxidoreductase subunit A2): mitochondrial complex I deficiency, nuclear type 13 (OMIM:618235, 1/1)
- NDUFA8 (NADH:ubiquinone oxidoreductase subunit A8): mitochondrial complex I deficiency, nuclear type 37 (OMIM:619272, 1/2)
- NFU1 (NFU1 iron-sulfur cluster scaffold): Multiple mitochondrial dysfunctions syndrome type 1 (ORPHA:401869, occasional)
- NPPA (natriuretic peptide A): Isolated atrial standstill (ORPHA:1344, occasional); atrial standstill 2 (OMIM:615745)
- PAX8 (paired box 8): hypothyroidism, congenital, nongoitrous, 2 (OMIM:218700)
- POU1F1 (POU class 1 homeobox 1): Hypothyroidism due to deficient transcription factors involved in pituitary development or function (ORPHA:226307, frequent)
- PPA2 (inorganic pyrophosphatase 2): sudden cardiac failure, infantile (OMIM:617222, 3/7)
- PRDX1 (peroxiredoxin 1): methylmalonic aciduria and homocystinuria type cblC (OMIM:277400, 1/3)
- PRKAG2 (protein kinase AMP-activated non-catalytic subunit gamma 2): lethal congenital glycogen storage disease of heart (OMIM:261740, 3/5)
- PROP1 (PROP paired-like homeobox 1): Hypothyroidism due to deficient transcription factors involved in pituitary development or function (ORPHA:226307, frequent)
- SCN4A (sodium voltage-gated channel alpha subunit 4): congenital myopathy 22A, classic (OMIM:620351, 1/1)
- SCN5A (sodium voltage-gated channel alpha subunit 5): familial atrial fibrillation 10 (OMIM:614022, 5/6); Isolated atrial standstill (ORPHA:1344, occasional)
- SCN9A (sodium voltage-gated channel alpha subunit 9): paroxysmal extreme pain disorder (OMIM:167400)
- SCO1 (synthesis of cytochrome C oxidase 1): mitochondrial complex IV deficiency, nuclear type 4 (OMIM:619048, 1/1)
- SCO2 (synthesis of cytochrome C oxidase 2): cardioencephalomyopathy, fatal infantile, due to cytochrome c oxidase deficiency 1 (OMIM:604377, 1/2)
- SFTPB (surfactant protein B): Pediatric acute respiratory distress syndrome (ORPHA:685082, occasional)
- SFTPC (surfactant protein C): Pediatric acute respiratory distress syndrome (ORPHA:685082, occasional)
- SGO1 (shugoshin 1): chronic atrial and intestinal dysrhythmia (OMIM:616201, 17/17)
- SLC25A20 (solute carrier family 25 member 20): carnitine-acylcarnitine translocase deficiency (OMIM:212138)
- SLC4A3 (solute carrier family 4 member 3): Congenital short QT syndrome (ORPHA:51083, very frequent)
- SLC5A5 (solute carrier family 5 member 5): Familial thyroid dyshormonogenesis (ORPHA:95716, occasional)
- TANGO2 (transport and golgi organization 2 homolog): recurrent metabolic encephalomyopathic crises-rhabdomyolysis-cardiac arrhythmia-intellectual disability syndrome (OMIM:616878, 1/12)
- TG (thyroglobulin): Familial thyroid dyshormonogenesis (ORPHA:95716, occasional)
- TLL1 (tolloid like 1): atrial septal defect 6 (OMIM:613087, occasional)
- TM2D3 (TM2 domain containing 3): neurocardiorenal malformation syndrome (OMIM:621379, 1/1)
- TMEM43 (transmembrane protein 43): Emery-Dreifuss muscular dystrophy 7, autosomal dominant (OMIM:614302)
- TPO (thyroid peroxidase): Familial thyroid dyshormonogenesis (ORPHA:95716, occasional)
- TRPM4 (transient receptor potential cation channel subfamily M member 4): progressive familial heart block type IB (OMIM:604559)
- TSC2 (TSC complex subunit 2): tuberous sclerosis 2 (OMIM:613254, 1/2)
- TSHB (thyroid stimulating hormone subunit beta): Isolated thyroid-stimulating hormone deficiency (ORPHA:90674, occasional)
- TSHR (thyroid stimulating hormone receptor): Hypothyroidism due to TSH receptor mutations (ORPHA:90673, occasional)
- TSPYL1 (TSPY like 1): sudden infant death-dysgenesis of the testes syndrome (OMIM:608800)
- TWNK (twinkle mtDNA helicase): progressive external ophthalmoplegia with mitochondrial DNA deletions, autosomal dominant 3 (OMIM:609286, occasional)
- UQCRFS1 (ubiquinol-cytochrome c reductase, Rieske iron-sulfur polypeptide 1): mitochondrial complex III deficiency, nuclear type 10 (OMIM:618775, 2/2)
- USP18 (ubiquitin specific peptidase 18): pseudo-TORCH syndrome 2 (OMIM:617397, 1/5)

Further genes annotated to more specific terms (16):
POPDC1, ANK2, EMD, TNNI3K, TNNT2, FEM1B, KCNE1, CAV3, MYO1H, GNB2, KCNA5, LMNA, POPDC2, TBX5, HEPHL1, ALPK3
